Organism: Homo sapiens
Source: ChEA3 tissue library, prostate
Content: genes co-expressed with the factor in samples of this tissue

Co-expressed genes (300):
ZNF501, ZCWPW2, CLEC4F, LYG1, ARHGEF33, ESPNL, FTOP1, POMC, SLC6A1, FCF1P2, OR7E91P, UBE2FP1, HOXD3, RP11-694I15.7, UCN, RFX8, OXER1, NONOP2, CXCR2P1, PJVK, CCR3, SLC23A3, ASPRV1, PFN4, ECEL1,
DNAJC19P5, XXCOS-LUCA11.5, CIMIP2C, ADGRF3, RP11-724O16.1, CATSPERT, TACR1, CLK1, NDUFAF4P3, ANKRD53, HOXD4, KRT8P15, CATSPERE, ZPBP2, HOXD1, AC097359.2, IL36R, M1AP, VIT, RP11-488L18.3, RPSAP18, GPR55, GCKR, TNFAIP6, FCRLA,
HMGB1P31, TMEM198, ABCG5, TTC32, MED28P3, NRADDP, ICOS, RMDN2, RP11-111H13.1, CDK15, KCNK2, MAP3K19, WDSUB1, GJC2, RBM44, CCR5, MCEE, MTND5P25, NLRC4, THUMPD2, MATN3, SNX25P1, OR2L13, RP11-401N16.2, MTND5P27,
AL513523.1, AL513523.2, VAX2, MAP10, SNTG2, RUFY4, ORMDL1, RP11-290P14.2, AC109829.1, FAHD2CP, CRYBA2, HOXD8, COA5, FMO3, HTR2B, HMGB1P3, RP11-29H23.6, ACVR1C, CHN1, ERMN, SCG2, SYN2, AXDND1, FAM78B, CFAP210,
RP11-562I5.1, CPO, HNMT, KLHDC8A, ERICH2, FKBP1B, AC006011.4, MRPS18AP1, RP11-195C7.3, RP11-565J7.1, IHH, AC006461.2, MTATP6P26, ERO1B, AC093162.5, AC008074.5, CRACDL, TMEM81, RPL31, LCE5A, RP13-512J5.1, SPMIP3, COL6A6, HYAL1, RP11-739N20.3,
AC108463.2, RP11-365O16.5, AP000705.8, AC105402.3, DMRTC2, FAM228A, PDCD1, MIX23P3, PLB1, RP11-690I21.1, SLAMF1, AC013267.1, MTND3P2, EEF1B2P7, NHEJ1, MTND5P14, KRABD1, TNN, IL18R1, DRC1, HSD17B7P1, AC073410.1, MTATP6P16, SLC22A14, RP11-348H3.2,
MPZ, ASS1P2, TRIM67, CCRL2, IAH1, MTATP6P17, MTND5P28, FUCA1P1, FASLG, MTCO2P16, POLHP1, AC073415.2, RP11-479F13.1, AC094019.4, CTD-2248H3.1, RPL23AP36, AGPS-DT, NHLH1, MTND5P35, AC121251.1, CD207, TPMTP2, PP2D1, MTCO1P17, ECEL1P2,
AC125238.3, COX6CP14, AC105402.2, RP11-366M4.11, LYG2, AC064836.3, RP11-395P16.1, RDH8, ANKAR, NXPH2, PPP1R21, C2orf15, PDCL3P6, ZAP70, MTND5P24, SH2D1B, RPL18AP7, RP11-586E1.1, AC009336.19, RPSAP16, FKBP7, RP11-426K3.1, LIPT1, ZNF2, MTCO2P17,
RP11-287D1.3, COLQ, GPR45, AC016700.6, FNBP1P1, RPL21P33, PRLH, CCR2, RP11-562I5.2, CAMKMT, CYS1, MTCO3P17, AC140076.1, PPP2R2DP1, AC074117.13, CHCHD2P5, MTCO3P43, DYNC2LI1, UNC50, CFAP65, RP13-1056D16.2, RP11-585F1.6, MTCO1P21, MTND4P26, EIF2B4,
ZFAND2B, ABCG8, AC009303.3, MTND5P18, MTND4P23, CRIPT, AC007279.2, RPL39P18, RPL21P32, DUTP6, TIA1, FBLN7, VSX1, PGAM1P4, CCR9, CDKL4, NHLH2, PDE1A, CTLA4, NDUFAF7, RP5-1087E8.2, NECAP1P2, IL18RAP, TMEM169, ZKSCAN7,
DOK1, MTND3P17, CACNA1E, LYPD6B, GPR75-ASB3, SPATA31H1, RP11-512G4.1, CAPN9, ARPC3P2, AC017028.1, OR7E28P, RP11-27M5.1, KLHL30, RP11-456P18.2, SAP18P3, AC073069.2, PMS1, MTND5P8, RP11-537E18.1, FAM194C, EMX1, VPS26BP1, TMEM17, SEC13P1, CALCRL,
AC110299.5, RBM45, TAF13P2, LIMS4, CFAP36, FAHD2A, QPCT, LY75, RP4-612B18.3, RP5-935K16.2, IQCF1, SMARCE1P6, FANCL, CCR1, AC092798.2, CX3CR1, CIB4, HMGB1P27, SLC22A13, AC011742.3, ARL5C, AC066692.3, MYL6BP1, ZMYND10, RP11-341N2.5

Transcription factor: ZNF502 (zinc finger protein 502)
